PMC7354282 F2
Homo sapiens, Enrichr library PFOCR Pathways 2023

Study: PMC7354282
Set type: genes read from a pathway figure of a published paper
Resource: https://pfocr.wikipathways.org/

Genes (16):
- APOA1 (apolipoprotein A1)
- APOA2 (apolipoprotein A2)
- APOB (apolipoprotein B)
- APOC1 (apolipoprotein C1)
- APOC2 (apolipoprotein C2)
- APOC3 (apolipoprotein C3)
- APOE (apolipoprotein E)
- APOH (apolipoprotein H)
- ATR (ATR checkpoint kinase)
- CLU (clusterin)
- CP (ceruloplasmin)
- EGFR (epidermal growth factor receptor)
- MAK (male germ cell associated kinase)
- NR1H4 (nuclear receptor subfamily 1 group H member 4)
- RBP4 (retinol binding protein 4)
- TP53 (tumor protein p53)
